Experiment (factor, cell type, genome): CTCF GM13976 HG19
Species: Homo sapiens
Database: ChEA3, ENCODE ChIP-seq library
Content: genes bound by the factor in one ENCODE ChIP-seq experiment

Putative targets (1823):
AAAS, AADAT, AAMP, AANAT, AARS2, ABCA15P, ABCA17P, ABCA2, ABCA3, ABCC10, ABCC5, ABCD4, ABCE1, ABHD15, ABHD17A, ABHD8, ABLIM3, ABR, ACBD6, ACCS, ACKR3, ACOT13, ACSL3, ACTL8, ACTR3C,
ADAM17, ADAM32, ADAMTSL5, ADAP1, ADCK5, ADD2, ADGRG3, ADPRS, ADSS2, AFF1, AFG3L1P, AFMID, AGAP2, AGFG1, AGO1, AHCTF1, AHCYL1, AKAP1, AKAP17A, AKAP5, AKT2, ALCAM, ALDH6A1, ALG10, ALG13,
ALG5, ALG6, ALKBH2, ALKBH5, ALOXE3, AMFR, AMIGO3, ANAPC2, ANK3, ANKIB1, ANKRD13D, ANKRD18DP, ANKRD2, ANKRD20A11P, ANKRD31, ANKRD44, ANKRD46, ANKRD52, ANKRD6, ANKRD63, ANKS6, ANO3, ANO6, ANP32B, ANTKMT,
ANTXR1, ANXA2P2, AP2A2, AP4E1, APBA3, APBB1, APBB1IP, APBB2, API5, APOBEC3D, APOBEC3F, APOBEC3G, AQP3, AQR, ARAP2, ARF4, ARF6, ARG2, ARHGAP11A, ARHGAP42, ARHGDIA, ARIH1, ARIH2, ARL16, ARL2,
ARL2-SNX15, ARL4A, ARL8B, ARMC5, ARPC3, ARSA, ARV1, ASAP3, ASB8, ASF1A, ATAD2B, ATAD3A, ATG16L1, ATG16L2, ATMIN, ATN1, ATP10D, ATP5ME, ATP6V0B, ATP6V0E2, ATP6V1D, ATP6V1G2, ATXN7L1, AXIN1, AZI2,
B3GALNT1, B3GALT6, B3GLCT, B4GALNT1, BAHD1, BAK1, BARX2, BATF2, BBS5, BCAR3, BCAS4, BCL2L1, BCR, BCRP2, BDH2, BECN1, BEND3, BIRC2, BLTP3A, BLVRB, BNIP1, BNIP3L, BOLA3, BOLA3-DT, BOLL,
BORCS5, BPGM, BRD7, BRD9, BRIX1, BSCL2, BTBD1, BTBD17, BTBD18, BTBD8, BUD13, BYSL, C1QBP, C1QL4, C1RL, C2CD3, CAB39, CAB39L, CABIN1, CABP1, CACNB3, CAD, CADM1, CALB2, CALCOCO2,
CALCRL, CALM1, CALR3, CAMK2D, CAMK4, CAMLG, CARD9, CARM1, CARS2, CASP10, CASP2, CASP3, CASP7, CASTOR3P, CATSPERD, CATSPERG, CBLN2, CBR4, CCBE1, CCDC142, CCDC144A, CCDC149, CCDC59, CCDC6, CCDC69,
CCDC7, CCDC74A, CCDC74B, CCDC83, CCL4, CCND1, CCNL2, CCZ1, CCZ1B, CD1D, CD274, CD63, CD80, CD82, CD8A, CDAN1, CDC27, CDC37L1, CDC42BPG, CDC42SE1, CDC73, CDCA7, CDCA8, CDK17, CDK5RAP3,
CDKN2A, CDKN2B-AS1, CDS2, CEBPA, CEBPB, CELF1, CENPA, CENPBD1P, CENPV, CEP104, CEP120, CEP135, CEP43, CEP55, CEP57L1, CERCAM, CES3, CETN4P, CFAP251, CFAP58, CFC1, CFC1B, CGB1, CGB2, CGRRF1,
CHAC1, CHCHD5, CHCHD6, CHD1L, CHD9, CHDH, CHGB, CHMP5, CHMP6, CIAO3, CIB2, CILK1, CISD3, CLDN1, CLDN6, CLGN, CLOCK, CLTB, CLU, CLUHP3, CLUL1, CNIH1, CNNM3, CNOT7, CNR1,
CNTNAP3B, COA5, COG2, COG6, COG8, COIL, COL19A1, COL6A4P1, COL8A2, COMMD6, COMTD1, COPG1, COPS7A, COPZ2, COQ10A, COQ10B, COX15, COX4I1, COX6C, CPD, CPE, CPEB3, CPNE4, CPSF1, CRACR2A,
CRBN, CREB1, CREB3, CREB3L4, CREBBP, CREG2, CREM, CRLF3, CRTC3, CRYBB2P1, CSAD, CSK, CSNK1G2, CSPP1, CT45A1, CT45A3, CT45A5, CT45A6, CT47A7, CTPS1, CTR9, CTSC, CUL4A, CUL5, CUTA,
CUX1, CWC25, CXCR5, CYB561D1, CYP4V2, CYP7B1, CYRIB, DAGLA, DBNDD1, DCAF7, DCLRE1B, DCTN1, DDAH2, DDHD2, DDOST, DDX11L1, DDX11L9, DDX20, DDX46, DDX47, DDX55, DDX6, DECR1, DEF6, DEF8,
DEFB109B, DENND3, DENND4B, DENND5A, DENND6B, DERA, DESI2, DET1, DFFB, DGAT1, DGAT2, DGKD, DHCR7, DHRS11, DHRS13, DHRS7, DHX34, DIP2B, DMAC2, DNAJC11, DNAJC7, DNLZ, DNM1, DNMT3A, DNMT3B,
DNTTIP1, DOC2GP, DOCK6, DOP1A, DPH7, DPP8, DPP9, DPY19L1, DRAM1, DRC2, DTD1, DTWD2, DUSP11, DUSP12, DUSP18, DYNC2H1, DYNLL1, EARS2, ECD, ECE2, ECHDC2, ECI1, EDAR, EDEM2, EDN1,
EEA1, EEF1AKMT2, EEF1B2, EEF2K, EEF2KMT, EFHD1, EGR4, EHD1, EHD2, EHD3, EI24, EID2, EID2B, EIF1B, EIF2B4, EIF2D, EIF3C, EIF3G, EIF4A3, EIF4E2, EIF4EBP3, EIF5B, ELL, ELMO1, ELOVL7,
EMC8, EMC9, EMID1, EML1, EML5, ENDOG, ENPP4, ENTPD4, EOMES, EP300, EP400, EPHA1, EPN2, EPRS1, ERCC5, ERI1, ERICH6, ERLIN2, ERMN, ERMP1, ERP29, ESAM, ESYT2, EXD1, EXD3,
EXOG, EXOSC6, EXT2, EXTL3, F2R, F5, FABP5, FADS1, FAF2, FAHD2A, FAM124A, FAM131A, FAM131C, FAM133B, FAM149B1, FAM161B, FAM162A, FAM171A2, FAM171B, FAM199X, FAM201A, FAM225A, FAM225B, FAM226A, FAM226B,
FAM234A, FAM32A, FAM3C, FAM43A, FAM50B, FAM66A, FAM66B, FAM66C, FAM66D, FAM66E, FAM76A, FAM78B, FAM86B1, FAM86C2P, FAM89B, FANCA, FANCI, FARS2, FASN, FASTKD5, FBXL8, FBXL9P, FBXO2, FBXO34, FBXO4,
FBXO42, FBXO43, FBXO46, FBXO6, FBXO7, FBXW5, FCHO2, FCSK, FGD6, FGFBP2, FHIP2A, FHIP2B, FIBP, FIGNL1, FITM2, FLNA, FLNB, FLRT3, FLT3LG, FLYWCH2, FMNL1, FMNL2, FNDC1, FNTB, FOXA3,
FOXK1, FOXO1, FRA10AC1, FRG1, FRMD4B, FRS3, FRY, FSCN1, FTSJ3, FUCA1, FUT4, FXR1, FXR2, FYN, FYTTD1, FZD3, GAA, GAB1, GAB2, GALNT14, GALNT4, GALT, GAMT, GAPVD1, GATA6,
GATAD1, GBA1, GCHFR, GDE1, GDF15, GDPD1, GEM, GEMIN4, GFI1, GFM1, GGACT, GGT7, GIT1, GJC3, GLB1L3, GLG1, GLIPR1L2, GLTP, GLUD2, GMEB1, GMPS, GNAS, GNB1L, GNL2, GNPDA1,
GNPDA2, GOLM2, GOSR1, GOT2, GPAT4, GPATCH8, GPCPD1, GPKOW, GPR156, GPR160, GPR176, GPRC5B, GPRIN1, GPSM2, GPT2, GRAMD1C, GRIA3, GRIK4, GRIN2C, GRK2, GRK4, GRPR, GSTA4, GSTP1, GSTZ1,
GTF2E2, GTF2F1, GTF2H2, GTF2H2B, GTF2H2C, GTF2H2C_2, GTF2I, GTF2IRD2, GTF2IRD2B, GTPBP10, GTPBP4, GTSE1, GUCY1B1, GUCY1B2, GUK1, GUSBP1, GUSBP2, GUSBP4, GYG1, GYS1, H3-3A, H3C2, H3P6, H4C14, H4C15,
H4C4, HAAO, HACL1, HADHA, HADHB, HBQ1, HCG11, HDDC3, HEATR5A, HEBP2, HECTD2, HECW2, HES4, HGS, HIBCH, HIC1, HIF1AN, HINT1, HINT3, HLCS, HM13, HMGB3P1, HMGN3, HMOX1, HMSD,
HMX2, HNRNPAB, HNRNPK, HNRNPLL, HNRNPU, HNRNPUL1, HOMER3, HOOK2, HPD, HS1BP3, HS3ST1, HSBP1L1, HSD17B6, HSD3B7, HSF2BP, HSPA14, HSPA2, HSPE1, HSPE1-MOB4, HTR1E, HTR7, HYCC2, HYOU1, IARS1, IBA57,
IDUA, IER2, IFFO1, IFI27L2, IFI35, IFITM2, IFNA1, IFT38, IFT46, IFT74, IGBP1, IKZF3, IL12A, IL15RA, IL17RB, IL1RAP, IL6R, IMPDH2, INKA2, INO80D, INPP4A, INPP5E, INPP5F, INSYN2B, INTS3,
IPO9, IQGAP2, IRAG1-AS1, IRAK1, IRAK2, IRAK4, IRF2BP1, IRF9, ITGA1, ITGA10, ITGB3, ITM2C, ITPK1, ITPRID2, IZUMO4, JADE1, JADE3, JAK2, JMY, JPT2, KAT2B, KAT5, KAT6B, KAT7, KBTBD2,
KCNIP2, KCNJ11, KCNT1, KCTD10, KCTD12, KCTD18, KCTD19, KCTD6, KDELR1, KDM1A, KDM3B, KIAA0232, KIAA1191, KIAA1328, KIF16B, KIF20B, KIF21A, KIF26B, KIF27, KIF5A, KIF9, KIFAP3, KIFBP, KIZ, KLHDC2,
KLHL18, KLHL27, KRIT1, KRTCAP2, KRTCAP3, L3MBTL1, LAMC1, LAMTOR2, LATS2, LBX2, LCN10, LCOR, LENG1, LETM1, LIMA1, LIN7B, LINC00240, LINC00254, LINC00466, LINC00475, LINC00891, LIX1, LMBR1L, LMBRD1, LMO1,
LMTK2, LOH12CR2, LPAR1, LPAR2, LPGAT1, LPIN1, LRIF1, LRRC20, LRRC36, LRRC42, LRRC58, LRRC59, LRRC71, LRRC8C, LRRC8C-DT, LRRTM3, LRWD1, LSM11, LUC7L2, LUZP1, LXN, LYPD6B, LZTS2, MAF1, MALL,
MAN1A1, MAP3K1, MAP3K20, MAP3K5, MAP3K7, MAP4K2, MAP4K5, MAP6D1, MAPK1IP1L, MAPK6, MAPK8IP3, MAPT, MARCHF5, MARCHF7, MARCHF8, MARS1, MARVELD2, MARVELD3, MAST1, MAT2B, MAU2, MB, MBD2, MBD3L3, MBNL3,
MCFD2, MCIDAS, MCM3AP-AS1, MDM2, MDM4, MDP1, MEAF6, MECR, MED12L, MED14, MED17, MED20, MED26, MED4, MELTF, MELTF-AS1, MEST, MESTIT1, METAP1, METTL2A, METTL2B, METTL5, MFAP3L, MFHAS1, MFSD11,
MGAT4B, MGRN1, MICAL1, MICAL3, MICALL1, MIEN1, MIER3, MIF4GD, MIMS1, MINDY2, MIPEP, MIR100HG, MIR1281, MIR130A, MIR1322, MIR148A, MIR152, MIR155HG, MIR1915, MIR197, MIR22, MIR22HG, MIR330, MIR3939, MIR4426,
MIR4453, MIR4453HG, MIR449C, MIR4515, MIR4521, MIR4674, MIR4677, MIR4697, MIR4785, MIR4787, MIR636, MIR663A, MIR718, MIS18BP1, MKNK2, MLLT11, MLNR, MMAA, MMP17, MND1, MNMIP1, MOB3B, MORF4L2, MPPED2, MREG,
MRM1, MRPL17, MRPL23, MRPL34, MRPL38, MRPL39, MRPL58, MRPS2, MRPS33, MRTFA, MS4A15, MSH3, MSH6, MSL1, MTCH2, MTDH, MTERF1, MTFMT, MTG1, MTHFD1L, MTIF2, MTMR6, MTMR9, MUS81, MYH7B,
MYL12B, MYL6B, MYO18A, MYO19, MYO1D, MYO9A, MZT2A, MZT2B, N4BP1, N4BP2, N4BP3, NAA20, NAA80, NAAA, NABP2, NADK2, NAE1, NANP, NAPB, NBEA, NBEAL2, NBN, NBPF10, NCBP2, NCEH1,
NCKAP1, NCKAP1L, NCOA3, NCOA4, NCOA5, NCOA7, NCOR1, NDFIP1, NDRG3, NDST2, NDUFA7, NDUFAB1, NDUFAF3, NDUFAF4, NDUFB10, NDUFB11, NDUFB3, NDUFB6, NDUFB7, NDUFS1, NDUFV1, NECAP2, NEDD4, NEK5, NELFA,
NELFB, NETO2, NEURL3, NF2, NFATC2, NFE2L3, NFKB2, NFKBIA, NFKBIB, NFKBIL1, NFS1, NFU1, NGFR, NHLRC1, NID1, NIP7, NIPSNAP2, NIT2, NKIRAS1, NKIRAS2, NLE1, NLRX1, NMT2, NMU, NMUR1,
NOB1, NOC3L, NOL11, NOL7, NOL9, NOM1, NOMO3, NOP10, NOXA1, NPPC, NPY1R, NR1D2, NR2C1, NR6A1, NRF1, NRG2, NSG2, NSMCE4A, NSUN5P1, NSUN5P2, NTHL1, NTRK2, NTS, NUBPL, NUDT15,
NUDT16L1, NUDT17, NUDT22, NUDT4, NUDT4B, NUP43, NUS1, NXF1, OAF, OCIAD2, OCRL, ODAD1, ODAD3, OGFRL1, OGG1, OMA1, OR2L13, OR2T12, OR3A2, OR4X1, OR51A4, OSBPL3, OSBPL6, OSBPL7, OSGEPL1,
OTC, OTUD3, OVCA2, OXR1, OXTR, P2RY2, P4HA1, P4HTM, PABPC4, PAICS, PAIP2, PAK1, PAK6, PALM3, PANK2, PARL, PARM1, PARP1, PARP3, PAX5, PBLD, PC, PCCA, PCCB, PCDH15,
PCDHB18P, PCDHGA11, PCDHGA12, PCDHGB7, PCDHGC3, PCGF5, PCGF6, PCID2, PCIF1, PCNA, PCNX1, PCP4, PDE4A, PDGFRL, PDLIM1, PDRG1, PDS5A, PDS5B, PDSS2, PDZD9, PEBP1, PEG10, PELI1, PELI2, PET117,
PFDN4, PGA4, PGAP3, PHAX, PHC3, PHF24, PHKA1, PHTF2, PIAS2, PIGC, PIGF, PIGH, PIGL, PIGO, PIGU, PIGW, PIK3CD, PIK3IP1, PIK3R5, PIN1, PINK1, PIP4P2, PIP5K1C, PIR, PITPNA,
PITX3, PKIG, PKN2, PKN3, PKNOX2, PKP4, PLBD2, PLCB3, PLD6, PLEKHA3, PLEKHA8P1, PLEKHJ1, PLIN3, PLPP6, PLXNB3, PMPCB, PNPLA4, PNRC1, POFUT1, POLDIP3, POLE3, POLH, POLM, POLR1F, POLR2C,
POLR2D, POLR2H, POLR2J, POLR2J2, POLR2J3, POLR2J4, POLR3B, POLR3E, POMT2, POU2F1, PPA2, PPAT, PPIF, PPIL4, PPIL6, PPIP5K1, PPM1F, PPP1CA, PPP1CB, PPP1R14A, PPP1R37, PPP1R7, PPP2CB, PPP3CC, PPP6C,
PPRC1, PRAME, PRB1, PRDM1, PRDM4, PRDX5, PRELID1, PREP, PRICKLE2, PRKACB, PRKAG1, PRKAG2, PRKCG, PRKCQ, PRMT3, PRNT, PRPF18, PRPF40B, PRPF6, PRR7, PRSS30P, PRSS50, PRTFDC1, PSAP, PSD3,
PSMB4, PSMC3IP, PSMD6, PSMD8, PSME1, PSMG3, PSMG3-AS1, PTGER1, PTGS2, PTK2, PTP4A2, PTPN13, PTPN18, PTPRE, PTPRK, PTPRM, PTPRU, PUS7L, PXDC1, PXK, PXYLP1, QDPR, QKI, R3HCC1, RAB10,
RAB11A, RAB12, RAB14, RAB1A, RAB21, RAB24, RAB31, RABGGTA, RABL2B, RAD1, RAD51D, RADIL, RAI14, RALGAPA1, RANBP9, RAPGEF3, RARS1, RASGEF1C, RASGRP1, RASGRP4, RASL11B, RBBP6, RBM10, RBM17, RBM19,
RBM45, RBM47, RBM48, RBPJ, RCAN2, RCC2, RDH16, RDX, REEP5, RELT, REPS1, RERG, RETREG2, REXO2, RFPL4A, RGMB, RGPD6, RGPD8, RGS19, RGS9, RHBDD2, RHOB, RHOC, RHOT1, RHOT2,
RIF1, RIMBP3, RIMBP3C, RINT1, RIPOR1, RMDN1, RMDN3, RMI1, RND3, RNF123, RNF138P1, RNF141, RNF144A, RNF146, RNF150, RNF2, RNF216, RNF216P1, RNF224, RNF39, RNF7, RNLS, RNPEPL1, ROMO1, ROR1,
RP9P, RPGR, RPIA, RPL10A, RPL11, RPL22L1, RPL23AP82, RPL26L1, RPL36, RPL36A, RPL36A-HNRNPH2, RPL38, RPL39L, RPL5, RPLP0, RPP14, RPP40, RPRM, RPS15, RPS17, RPS2, RPS20, RPS28, RPS3A, RPS4X,
RPSA, RRP1, RRP1B, RRS1, RSAD1, RSBN1L, RSF1, RSL24D1, RSPH9, RUBCN, RUFY2, RUFY4, RUSC2, RWDD3, RWDD4, SAAL1, SAE1, SARAF, SBDS, SCAF11, SCAF8, SCAMP1, SCAP, SCARA5, SCARNA16,
SCG2, SCN2A, SCN3A, SCO1, SCO2, SCRN2, SDC1, SDHAP1, SDHAP3, SEC14L1, SEC23A, SEC31A, SEC62, SECISBP2L, SELENOT, SELENOV, SELL, SELPLG, SEMA3G, SEPTIN2, SERGEF, SERTAD2, SETD1A, SF3A3, SF3B5,
SGCE, SGPL1, SH3BGRL3, SH3GL1, SH3GLB1, SH3KBP1, SH3RF1, SHARPIN, SIRT2, SIRT4, SIVA1, SKIL, SLC14A2, SLC16A1, SLC16A14, SLC16A9, SLC19A1, SLC19A2, SLC25A15, SLC25A22, SLC25A32, SLC25A37, SLC25A38, SLC25A4, SLC25A44,
SLC25A48, SLC25A5-AS1, SLC25A51, SLC26A6, SLC27A2, SLC29A3, SLC30A5, SLC31A2, SLC35B1, SLC35B2, SLC36A1, SLC37A2, SLC37A4, SLC38A2, SLC39A1, SLC44A1, SLC44A3, SLC48A1, SLC49A4, SLC4A4, SLC61A1, SLC66A1, SLC66A3, SLC9A5, SLCO4C1,
SLTM, SMARCC2, SMARCD1, SMNDC1, SMPD2, SMYD3, SMYD5, SNAI3-AS1, SNAPC5, SNAR-G1, SNHG11, SNHG20, SNHG7, SNORA17A, SNORD100, SNORD111B, SNORD116-18, SNORD124, SNORD1C, SNORD32A, SNORD50A, SNRPD1, SNRPG, SNX10, SNX13,
SNX17, SNX19, SOAT1, SOCS2, SOCS4, SOCS5, SORL1, SOS1, SP4, SPANXD, SPAST, SPATA20, SPATA2L, SPATA31C1, SPATS2, SPECC1, SPEF1, SPEF2, SPG11, SPHK1, SPINK2, SPOCD1, SPOCK1, SPRYD4, SPRYD7,
SPTLC1, SRD5A3, SRF, SRM, SRP19, SRRM3, SRSF10, SRSF3, SRSF4, SRSF9, SRXN1, SSNA1, SSRP1, ST13, ST6GAL1, STAG1, STAG2, STAM2, STARD10, STARD7, STAT2, STEAP1, STEAP1B, STEAP2, STIP1,
STK24, STK38, STOML1, STRBP, STX16, STX16-NPEPL1, STYK1, SUGT1P3, SULF2, SUMF2, SV2B, SYCE3, SYNE2, SYNGR1, SYNGR4, SYS1, SYTL2, TAB1, TADA1, TAF12, TAF1B, TAF1C, TAF1D, TAF5L, TAFA2,
TALDO1, TAMM41, TBC1D2B, TBC1D9B, TBL3, TBX1, TBX21, TCHP, TCL1A, TCTN3, TDRD7, TDRKH, TEN1, TEN1-CDK3, TEX22, TEX261, THAP2, THAP3, THAP8, TICAM1, TIFA, TIGD4, TIMCC, TIMM8B, TIMP2,
TIPARP-AS1, TIPRL, TK1, TLCD1, TLE3, TLL2, TLR1, TLR10, TLR2, TLR6, TM2D3, TM7SF3, TMBIM1, TMC5, TMC7, TMCO6, TMED1, TMED3, TMED9, TMEM106A, TMEM106C, TMEM107, TMEM11, TMEM116, TMEM150A,
TMEM179B, TMEM18, TMEM183A, TMEM183BP, TMEM184A, TMEM201, TMEM208, TMEM242, TMEM255B, TMEM272, TMEM35B, TMEM41B, TMEM44, TMEM51, TMEM65, TMEM67, TMEM70, TMOD4, TMX4, TNFRSF10B, TNFRSF11A, TNFRSF21, TNIK, TOLLIP, TOMM20L,
TOMM22, TOMM7, TOR2A, TOX4, TP53I11, TPD52, TPD52L1, TPGS2, TPH2, TPST1, TPTE2P1, TRA2B, TRADD, TRAF1, TRAF4, TRAF6, TRAM1, TRAPPC11, TRAPPC4, TRAPPC5, TRIM14, TRIM25, TRIM37, TRIM47, TRIM52,
TRIM59, TRIM61, TRIP13, TRMT2A, TRPC2, TRPC4AP, TRPT1, TSC2, TSC22D3, TSEN2, TSFM, TSLIG3C, TSPAN6, TSTD2, TTC13, TTC21B, TTC22, TTC28, TTC33, TTC39A, TTC5, TTC7B, TTLL4, TTPAL, TTYH1,
TUBB2A, TUBB6, TUBBP5, TUBG1, TUBGCP5, TWSG1, TXNRD1, TYRO3, TYSND1, UBA6, UBA6-DT, UBALD1, UBAP2, UBASH3B, UBE2J2, UBE2O, UBE2Z, UBE3D, UBFD1, UBOX5, UBR4, UBR7, UBXN4, UCHL5, UCK2,
UIMC1, ULK3, ULK4P1, ULK4P2, ULK4P3, UNC50, UQCRC1, UQCRH, URB2, USP15, USP2, USP25, USP4, USP42, USP51, USPL1, UTP23, UTP25, UTP6, VCF1, VIRMA, VN1R4, VOPP1, VPS13A, VPS13C,
VPS13D, VPS18, VPS28, VPS36, VPS37A, VPS37D, VPS4A, VPS4B, VPS8, VTI1A, WARS2, WASHC2EP, WDFY2, WDHD1, WDR18, WDR27, WDR41, WDR70, WFDC10A, WFDC3, WIF1, WIPF2, WNK1, WNT5A, WRAP73,
WRNIP1, WWC3, WWP1, XIAP, XRCC1, XTBD1, XYLB, YDJC, YKT6, YLPM1, YME1L1, YWHAH, ZBBX, ZBTB33, ZBTB39, ZBTB45, ZBTB7A, ZC3H10, ZC3H12D, ZC3H14, ZC3H7A, ZC3H7B, ZC4H2, ZCCHC4, ZCCHC9,
ZDHHC1, ZDHHC18, ZDHHC2, ZDHHC5, ZDHHC6, ZDHHC7, ZEB2, ZFAND4, ZFAND6, ZFAS1, ZKSCAN5, ZNF10, ZNF114, ZNF140, ZNF143, ZNF148, ZNF180, ZNF195, ZNF197, ZNF205-AS1, ZNF212, ZNF219, ZNF221, ZNF232, ZNF266,
ZNF268, ZNF28, ZNF280C, ZNF282, ZNF319, ZNF32, ZNF326, ZNF341, ZNF354A, ZNF354B, ZNF385A, ZNF398, ZNF425, ZNF438, ZNF491, ZNF525, ZNF554, ZNF555, ZNF582, ZNF589, ZNF593, ZNF594, ZNF600, ZNF607, ZNF611,
ZNF638, ZNF649, ZNF674, ZNF691, ZNF696, ZNF740, ZNF746, ZNF76, ZNF767P, ZNF776, ZNF783, ZNF785, ZNF786, ZNF814, ZNF83, ZNFX1, ZNHIT3, ZRANB2, ZSCAN12, ZSCAN25, ZSWIM7, ZW10, ZXDC
